Organism: Homo sapiens
Source: ChEA3 tissue library, brain
Content: genes co-expressed with the factor in samples of this tissue

Co-expressed genes (300):
GS1-304P7.1, NXPH1, AMZ2P1, TUBB8, MAB21L3, TPTE2P5, SLC22A7, RP11-124L9.2, ERLEC1, TRAPPC3L, FABP2, FOXG1, ZNF852, HTRA4, RP3-520B18.1, TPH2, DLX1, RFFL, RP11-168A11.4, SRSF9P1, DOCK11P1, RPL30P2, CYSLTR2, AC006042.8, INHBB,
AC013267.1, RP11-259P15.4, TMEM65, MEIOB, REXO1L1P, MPPED2, RP11-351O1.4, TPR, HEY1, CREB5, SMC2, TCF4, NXNL2, JAM3, RP11-226E21.4, AC244489.1, LINC00933, DDHD2, TPRG1, LHX2, ITGBL1, AKAP9, TECRL, ZNF518B, ZNF286B,
CFAP69, CFL1P1, TMEM184A, ZDHHC13, FANCB, NFIA, OSTCP8, TIGD1, SOX11, TFAP2C, RP11-646I6.3, BCL11A, ZNF519, DUSP10, DLX2, FAM231D, TSBP1, MARCKS, KLHL28, CCDC169, XRCC4, SMG1P4, SOX9, SYNE2, RP11-113D6.10,
FRMD4B, NLGN4Y, PTBP2, NPIPA8, ZNF471, PARP15, ANXA8, CCDC14, KCNE4, RP11-51L5.5, ACSS3, RP11-30B1.1, RALGAPA1P1, IQCF3, PGBD2, PHIP, AP002962.1, TACR2, DELEC1, KCNMB3, KAT6B, C5orf34, SLCO5A1, STX8P1, LRRN4,
MAGI2, ZDHHC15, EMX2, UGT2A1, GSG1, MYLK3, FZD8, HMGB1, SLC5A1, GRAMD4P3, DMRTA2, CNOT7, HSPD1P5, MED7, PCDHA4, GLCCI1, RP11-749H20.3, SFT2D2, MIR1915HG, AFG2A, RP11-455G16.1, ATP10B, ZNF98, ALG10B, DUXAP9,
ASTN2, CASP14, RPL9P30, IL3RA, ZC3H11D, LIPG, SSR1, PRSS53, CH17-472G23.2, DNAJC19P5, LINC02898, SUCLG2P4, UGGT2, CCDC122, TENT2, PRDM5, WTAP, RP11-307A17.2, ETNK1, FLVCR1, CTD-2554C21.2, FRK, KMT2E, INTU, TLK1,
LSM11, AKR1B15, NFIB, OR7E162P, ACSM2B, CHD9, TTC34, AFF2, RP1-76C18.1, CTCFL, RDH16, LDHAL6CP, MIR9-1HG, CATSPERB, TMEM182, ARID2, PTGR3, UTS2B, TMEM212, GGT6, SREK1, ZNF292, IGDCC4, INSL6, KLRD1,
SRGAP2, TEX35, TOB1, CCDC90B, AL023806.1, RP11-568K15.1, ACSM2A, SPATA6L, G2E3, BNIP3L, TPTEP1, ARRDC3, GLYATL1, TCAF2, TRMT13, CLK1, ERVFRD-1, HTN1, POU2F3, FRYL, THUMPD1, CYSLTR1, HSD17B2, PLPP5, SHISA9,
KIF27, D2HGDH, RP11-169L17.3, PROSER3, RP11-294O2.1, MARCKSL1P2, ARHGAP15, SULT1E1, FCRL5, BCL11B, RP13-580B18.1, NHSL1, POTEC, PTGIR, ALPK1, LINC03124, APOF, TMEM131L, HNRNPH1, CASP2, SLFN12L, SOX4, STMN1, KYNU, CCDC125,
MRFAP1L1, RIN2, VNN3P, BLK, OGA, RP11-1072C15.1, PLK4, C4orf36, XAF1, ANKLE1, PDE6A, CCND2, RP11-211A18.2, H3-3B, TEX9, ZSCAN30, RP11-673C5.1, AMD1P4, ABO, LHX6, PPIP5K2, ZNF772, ANKRD36C, EFCAB3, LCLAT1,
GPR137C, BCHE, SPTLC3, NKAIN3, MIPOL1, PRDM14, MMS22L, DDX18, ASPN, THOC2, ADAM32, NR2E1, SIGLEC10, PUM2, RP11-460G11.2, ESR2, ANP32E, PPP6R3, RP11-147I3.1, EVI5, RBL1, SRD5A1, IYD, TRA2A, FBXO48,
CRB1, MORC4, EXPH5, SLC7A9, MCTP2, CYP1A2, ZNF284, NPAS3, KCNK6, PABPC1P3, BAZ2B, SYNC, CTC-359D24.3, XRN1, PDK1, RP11-453N18.1, F2RL3, EIF4EP1, GUSBP3, CDON, ZNF969P, C2orf76, KCNV1, LIMD1, HCAR1

Transcription factor: ARX (aristaless related homeobox)
